Organism: Homo sapiens
Source: Rat Genome Database disease ontology annotations
Evidence codes: IEP expression pattern

Genes annotated directly (1):
- MKI67 (marker of proliferation Ki-67): severity, IEP PMID:21696422

Disease: adult pineal parenchymal tumor
Identifier: DOID:5031
Synonyms: adult pineal parenchymal neoplasm
Parent terms: is a pineal gland cancer
